Organism: Homo sapiens
Source: Harmonizome dataset GO Biological Process Annotations 2023
Set type: biological process
Association: gene-biological process associations from curated gene annotations
Measurement: association by literature curation

Genes (86):
NHERF1, NUPR1, GAS1, CDK6, CEBPA, DUSP1, GMNN, BMP4, INCA1, TP53I13, SUV39H1, PTPRK, BRCA1, NR4A1, BTG4, MEN1, NLRP2B, HPGD, HOXD10, BTG2, BRINP2, TGFB1, RNF167, SIRT1, TSPYL2,
MYOCD, CDKN1C, PTEN, SCRIB, LATS2, BRINP1, TP53BP2, CDKN1B, NUDT6, SIPA1, MCIDAS, LILRB1, APC, HEXIM2, RPS6KA2, BTG3, IL10, HHEX, NUPR2, RB1, NR2F2, IPO7, CDKN2A, RRP8, LATS1,
HTRA2, FOXC1, BMP7, TFAP4, GMNC, HECA, THAP5, PTPN3, ALOX15B, ZNRF4, FBXO43, PLK1, RUNX3, BMP2, INHA, CDK5RAP1, ANGEL2, MAD2L1, RFPL1, GATA3, CDT1, CDKN1A, HEXIM1, RHOB, BTG1,
BRINP3, TENT5B, TRIM35, BARD1, IPO5, HOXC9, PPP1R13B, GPER1, NPPC, TAF6, ZBTB17

Gene set: negative regulation of cell cycle
Any process that stops, prevents or reduces the rate or extent of progression through the cell cycle. (Gene Ontology, GO_0045786)
Link: http://amigo.geneontology.org/amigo/term/GO_0045786
